Organism: Drosophila melanogaster
Source: Alliance of Genome Resources curated wild-type expression

Genes expressed here (1):
- Mef2 (Myocyte enhancer factor 2): (adult stage, in situ reporter) PMID:25396431

Structure: uterine circular muscle cell
Circular muscle cell that is part of the thick muscle layer that surrounds the uterus (Miller, 1950; Middleton et al., 2006; McQueen et al., 2022).
Identifier: FBbt:00003554
Parent terms: is a adult circular muscle cell; is a female-specific anatomical entity; part of uterus
